Organism: Homo sapiens
Source: miEAA, miRPathDB GO Biological process mature

microRNAs (1):
hsa-miR-744-5p

microRNA set: positive regulation of plasminogen activation
